synaptic vesicle clustering
Mus musculus, Gene Ontology annotations

The process that results in grouping synaptic vesicles in presynaptic structures.

Identifier: GO:0097091
Parent terms: is a synaptic vesicle localization; part of synaptic vesicle cycle
Aspect: biological process
Evidence codes: IBA biological aspect of ancestor; IDA direct assay; IEA electronic annotation; IMP mutant phenotype; ISO sequence orthology; ISS sequence or structural similarity

Genes annotated directly (13):
- Bsn (bassoon): involved in, IDA (occurs in cerebral cortex) PMID:20332206; IMP (occurs in cerebral cortex) PMID:20332206; IEA
- Cdh2 (cadherin 2): involved in, IMP PMID:34702855
- Ctbp1 (C-terminal binding protein 1): involved in, IDA (occurs in glutamatergic synapse; occurs in hippocampal formation) PMID:32075774; IMP (occurs in glutamatergic synapse; occurs in hippocampal formation) PMID:32075774
- Ctnnb1 (catenin beta 1): involved in, IDA (occurs in Schaffer collateral - CA1 synapse) PMID:14622577; IMP (occurs in Schaffer collateral - CA1 synapse) PMID:14622577
- Nlgn1 (neuroligin 1): involved in, IDA PMID:10892652; IDA PMID:12796785; ISO
- Nrxn1 (neurexin I): involved in, IDA PMID:12796785
- Pclo (piccolo (presynaptic cytomatrix protein)): involved in, IDA (occurs in cerebral cortex) PMID:20332206; IMP (occurs in cerebral cortex) PMID:20332206; IEA
- Rab3a (RAB3A, member RAS oncogene family): involved in, IMP PMID:20338242
- Scrib (scribbled planar cell polarity): involved in, IMP PMID:19458197
- Syn1 (synapsin I): involved in, IBA
- Syn2 (synapsin II): involved in, IDA (occurs in glutamatergic synapse; occurs in hippocampal formation) PMID:18945891; IMP (occurs in glutamatergic synapse; occurs in hippocampal formation) PMID:18945891; IMP PMID:20338242; IBA
- Syn3 (synapsin III): involved in, IDA (occurs in glutamatergic synapse; occurs in hippocampal formation) PMID:12040043; IMP (occurs in glutamatergic synapse; occurs in hippocampal formation) PMID:12040043; IBA
- Syndig1 (synapse differentiation inducing 1): involved in, ISS; IBA; ISO; IEA
